Relations of Homo sapiens PDLIM7 in MSigDB transcription factor motif sets, through Pathway Commons

PDLIM7 has its expression controlled by HNF4A; ITGAL; NR2F2; NRF1; PITX2; SP1; SRF.